Organism: Homo sapiens
Source: DoRothEA
Confidence scale: A (highest, curated) to E (lowest, predicted from motifs or co-expression)

Confidence C, negative mode of regulation (2):
NR5A2, CYP7A1

Confidence C, positive mode of regulation (24):
ABCB1, ADD3, AFAP1L2, ARHGAP42, ARHGEF2, ATP1A1, DNM2, FZD10, GRIN2B, IGF1R, MAPKAPK3, NEDD4L, NRP2, OSBPL10, PCYT1A, PLCB4, PLEKHA7, SAP30BP, SEMA3A, SEPTIN9, SOX13, SPRED2, TNS3, ZNF608

Transcription factor: PROX1 (prospero homeobox 1)
